microRNA set: asymmetric cell division (GO:0008356)
Species: Rattus norvegicus
Database: miEAA, GO Annotations indirect mature

microRNAs (1):
rno-miR-17-5p
